Organism: Homo sapiens
Source: ChEA3 tissue library, breast
Content: genes co-expressed with the factor in samples of this tissue

Co-expressed genes (300):
SMARCD1, GJD3, ENTR1P2, DND1P1, AC018641.7, KLK1, OGFOD2, CDK2AP2P2, THAP7, RP11-468E2.6, OR1L8, CRIPTOP7, LRRC14, ASCL5, RP11-31H15.2, COX11P1, IGHVII-31-1, DUX4L12, IPPKP1, POU5F1P2, GEMIN2P1, RP11-453D16.1, TRMT112P7, RP11-64C12.9, RP11-357G3.1,
DNAJC19P2, TBC1D3P6, OR9G9, EEF1DP8, RP11-359P18.8, RFKP1, PCDHA2, AHCYP4, RP11-85L21.5, VGLL2, RP11-368M16.5, OR2W5, CTD-2509G16.1, ZFYVE9P2, CSTP1, GS1-388B5.5, IGHVII-30-1, SRIP1, RP11-261B23.1, OR6C3, SLC47A1P1, H2ACP1, HAND1, UBQLN4P1, SNX18P27,
RPS12P27, AC092568.1, RP11-260A9.1, SPATA3, AP000350.7, OR13C6P, PIK3R5, CDRT15P1, AZIN2, SAPCD2P2, ABT1P1, PEX16, RP11-34H11.3, PAWRP1, RP11-5P18.11, GGN, KRTAP23-1, OR7G1, Z84721.4, RP5-1025A1.2, CEACAMP3, UBA52P5, AP000457.2, RP11-332G1.1, NPFF,
CHCHD2P8, OR10G3, MARK2P14, DAZAP2P1, OR1M4P, BUB1B-PAK6, CCKAR, OR2S1P, MTND1P26, RP11-314A15.2, RP11-59K5.1, IGLV3-30, PRLHR, FMO8P, REG3A, MTCO2P24, H2AZP1, MYBBP1A, IFNWP2, RP11-793H13.10, TREHP1, TMEM247, RP4-657M3.2, OR2G6, OR5M12P,
SALL4P5, ITGB7, EEF1GP7, HCRTR1, RPS2P28, TNP1, SPMIP10, GS1-388B5.4, RP11-326L9.2, RP11-73M18.11, CAP1P2, TRBVB, RP11-218C23.1, PDX1, SPHKAP, HTR6, RP11-467D10.2, IGLCOR22-2, RP5-879K22.1, AC006499.3, MTCO1P51, RP11-438F14.10, OR2G2, WI2-2334D6.1, RP11-259G18.1,
RP11-876N24.1, RP11-812E19.5, CTDNEP1, KLHL18, RP11-379K17.2, RP11-123G9.1, LL0XNC01-116E7.1, SLC35E1P1, RP11-340I6.4, TUBA3GP, FEZ1, CTF1, RP1-31B8.1, MAF, MAST4, RHBDL3, RPL7P43, THAP4, CH17-248H7.3, MYH7, RSPO3, NIPA2P5, ANKRD54P1, RP11-74M13.6, CAPNS1P1,
RP11-670N15.2, RP11-467H10.1, PRDM12, HIRAP1, S1PR5, RP11-677O4.4, SLC22A2, RP11-613F7.1, PCDHA12, CROCCP1, PCDHA8, ITLN2, OR2W4P, DUX4, ATP6V1G1P3, MUL1, RPL7AP65, CIMAP2, FRMD1, TNIP2, GLULP6, SLC6A21P, ANHX, CCR9, AC104389.32,
SAPCD2P4, SPATA31D2P, SLC35G4, OR8J3, HMGN2P35, VDAC2P3, ZDHHC19, GUCY2F, CTBP2P6, RP4-799P18.5, IFT70A, RP11-3M1.3, BCRP4, RP5-1119A7.11, RP11-764I5.1, CHRNA6, SPOCK3, PGAM1P2, DRC2, LMAN2, ELFN1, IRX2-DT, AC005014.5, RP3-407E4.4, RP11-368M16.9,
POM121L14P, NIFKP9, AC004069.1, C5orf52, RP5-1121H13.1, RBM17P2, RPL12P21, RP11-958J22.2, RP11-367O10.1, PRLH, RP1-28C20.1, RP1-172N19.4, NUP210P2, CCL3P1, RPL35AP19, SGCZ, MTND4P1, JMJD7, OR4G1P, TCEA1P3, BTG1P1, RP11-96J15.1, GPS2P2, A4GALT, LPAR2,
THRAP3P1, KLHL22, NAGPA, EEF1A1P15, TOB2, YJU2, PABPN1L, IQCF5, NPM1P2, RP5-837I24.1, AC092646.1, CHCHD2P4, RP11-22N12.2, RP11-93I21.2, NTMT1, RP11-123N4.4, RP1-137F1.3, ZNF740, SCMH1, RP11-538P18.1, CTC-260E6.2, STX1B, FAM182B, LHX2, RP11-85G20.2,
NMRK2, RP11-536C10.12, LL0XNC01-221F2.2, PCDHA9, RP11-12A20.7, GRID2, CENPUP1, ABCF2P1, RP11-385N17.3, MYNN, LCE1E, ZNF513, RP11-85D18.1, KLHDC8A, RP11-471N19.1, RP11-229A12.2, AC027612.4, AP001258.5, CTD-2192J16.20, MTCO2P33, GPR79P, KCNIP3, FAM171A2, FAM90A20, TUBB8P6,
RP11-174O3.3, DPAGT1, RP13-608F4.5, KATNBL1P1, MBLAC1, PTP4A1P2, GRIN3A, RP11-313E4.1, IFT70B, IGKV1OR2-1, AF131215.1, AURKAIP1, OTOP1, MAGEB1, SNRPCP11, RXFP2, DUSP2, RPL36AP6, LA16C-60G3.7, KMT5C, TRIM15, MTND2P4, RAB19, SLC45A1, RP11-147K6.2

Transcription factor: TP73 (tumor protein p73)
